integrin binding
Danio rerio, Gene Ontology annotations

Binding to an integrin.

Identifier: GO:0005178
Parent terms: is a signaling receptor binding; is a protein-containing complex binding; is a cell adhesion molecule binding
Aspect: molecular function
Evidence codes: IBA biological aspect of ancestor; IDA direct assay; IEA electronic annotation; IGI genetic interaction; IMP mutant phenotype; ISS sequence or structural similarity; TAS traceable author statement

Genes annotated directly (3):
- egfl6 (EGF like domain multiple 6): enables, IMP PMID:27780917; TAS PMID:27780917
- fgf1a (fibroblast growth factor 1a): enables, ISS
- fn1a (fibronectin 1a): enables, IGI with itga5, itgb1a PMID:19641014; IDA PMID:19747169; IBA

Genes annotated directly: enables, IEA (12):
- vcam1b (vascular cell adhesion molecule 1b)
- cd9a (CD9 molecule a)
- npnta (nephronectin a)
- sc:d0202 (sc:d0202)
- thy1 (Thy-1 cell surface antigen)
- si:ch211-74m13.1 (si:ch211-74m13.1)
- si:ch211-215c18.3 (si:ch211-215c18.3)
- icam3 (intercellular adhesion molecule 3)
- nisch (nischarin)
- lama5 (laminin subunit alpha 5)
- vcam1a (vascular cell adhesion molecule 1a)
- si:ch211-66e2.5 (si:ch211-66e2.5)

Genes annotated directly: enables, IBA (17):
fermt1, lamb1b, itgb6, fermt2, jam3b, tnn, gpnmb, sema7a, ccn1l2, itgb1a, vtnb, itgb5, fermt3b, adam15, fermt3a, itgb2, ccn1
